Organism: Gallus gallus
Source: Gene Ontology annotations
Aspect: molecular function
Evidence codes: IBA biological aspect of ancestor; IEA electronic annotation

Genes annotated directly: enables, IBA (23):
ARFIP1, EPN2, NUP35, PACSIN2, PACSIN3, BIN2, PLA2G10L, PLA2G10, DAPP1, MTSS1L, CLINT1, A0A8V1A6N8, PLEKHA1, BIN1, GLE1, PLEKHA2, NUP62CL, ARFIP2, APOA4, AMPH, APOC3, PICK1, OC90

Genes annotated directly: enables, IEA (39):
- CPTP (ceramide-1-phosphate transfer protein)
- DYSF (dysferlin)
- PREX1 (phosphatidylinositol-3,4,5-trisphosphate dependent Rac exchange factor 1)
- EPDR1 (ependymin related 1)
- GABARAPL1 (GABA type A receptor associated protein like 1)
- PSD2 (pleckstrin and Sec7 domain containing 2)
- LOC415414 (unc-13-like)
- HIP1R (huntingtin interacting protein 1 related)
- UNC13A (unc-13 homolog A)
- ARHGAP26 (Rho GTPase activating protein 26)
- PICALML (phosphatidylinositol binding clathrin assembly protein like)
- SPTBN1 (spectrin beta, non-erythrocytic 1)
- OPHN1 (oligophrenin 1)
- APOB (apolipoprotein B)
- NR5A2 (nuclear receptor subfamily 5 group A member 2)
- LOC421441 (spectrin beta chain, brain 4-like)
- SPTBN5 (spectrin beta, non-erythrocytic 5)
- PRKCI (protein kinase C iota)
- PICALM (phosphatidylinositol binding clathrin assembly protein)
- RASA4B (RAS p21 protein activator 4B)
- AGAP1 (ArfGAP with GTPase domain, ankyrin repeat and PH domain 1)
- PLA2G7 (phospholipase A2 group VII)
- SYTL5 (synaptotagmin like 5)
- ARHGAP44 (Rho GTPase activating protein 44)
- CIBAR1 (CBY1 interacting BAR domain containing 1)
- SPTB (spectrin beta, erythrocytic)
- SNAP91 (synaptosome associated protein 91)
- SYTL4 (synaptotagmin like 4)
- BAIAP2L2 (BAI1 associated protein 2 like 2)
- JAG1 (jagged canonical Notch ligand 1)
- DGKA (diacylglycerol kinase alpha)
- RLTPR (RGD motif, leucine rich repeats, tropomodulin domain and proline-rich containing)
- PTAFR (platelet activating factor receptor)
- F10 (coagulation factor X)
- F3 (coagulation factor III, tissue factor)
- NR5A1 (nuclear receptor subfamily 5 group A member 1)
- RASA2 (RAS p21 protein activator 2)
- A0A8V0Y343
- HIP1 (huntingtin interacting protein 1)

Genes annotated directly: enables, IBA; IEA (6):
- APOA5 (apolipoprotein A5)
- SYT14 (synaptotagmin 14)
- PACSIN1 (protein kinase C and casein kinase substrate in neurons 1)
- APOA1 (apolipoprotein AI)
- PLA2G5 (phospholipase A2 group V)
- SYT16 (synaptotagmin 16)

Further genes annotated to more specific terms (227):
A0A1D5P8E9, A0A3Q2U1C9, A0A3Q2U6A4, A0A3Q3AXN8, A0A8V0XYT9, A0A8V0XZ16, A0A8V0Y525, A0A8V0YCA3, A0A8V0YRI6, A0A8V0YVC0, A0A8V0ZT72, A0A8V1AB59, ABCA1, ACAP2, ACTN2, ADAP1, ADAP1L, ADAP2, AMER1, AMER2, ANKFY1, ANXA1, ANXA10, ANXA11, ANXA13,
ANXA2, ANXA4, ANXA5, ANXA6, ANXA7, ANXA8L1, APPL2, ARAP2, ARAP3, ARHGAP33, ATG2A, ATP13A2, ATP8B1, BBS5, C1QA, C2CD5, CAPG, CATSPER4, CETP, CGAS, CHMP2A, CHMP3, CIDEA, CLN6, CLVS1,
CLVS2, COMMD1, CPNE1, CPNE2, CPNE3, CPNE4, CPNE7, CPNE8, CPNE9, DAB2IP, DENND1A, DENND1B, DEPTOR, DFNA5, DNM1, EEA1, EPB41, ESYT1, ESYT3, EXOC1, EXOC7, FCHSD1, FCHSD2, FER1L6, FERMT2,
FLII, FRMPD4, FUNDC2, FZD7, GABARAPL2, GAP43, GAS6, GBF1, GOLPH3, GOLPH3L, GPR12, GRAMD1B, GRAMD2, GSDMA, GSN, HAVCR, HSPA8, IQGAP2, JCHAIN, KCNJ1, KCNJ2, KCNJ3, KCNQ1, KRIT1, LANCL2,
LDLRAP1, LOC101748755, LOC107049174, LOC107049692, LOC422308, LOC423226, LOC423229, LOC428870, LOC771552, LOC771560, LPAR4, MAP1LC3B, MAPKAP1, MFGE8, MICALL1, MYO10, MYO1G, NCF4, NF1, NME3, OBSCN, OGT, OPA1, OSBP, OSBPL10,
OSBPL2, OSBPL5, OSBPL8, PCLO, PCTP, PCYT1B, PFN2, PHLDA1, PHLDA2, PIGT, PIGU, PITPNA, PITPNB, PITPNM1, PITPNM2, PLA2G4A, PLA2G4B, PLA2G4EL2, PLA2G4EL6, PLA2G4F, PLCB1, PLCD1, PLCZ1, PLEKHA5, PLEKHF1,
PLEKHN1, PLTP, PPT1, PRKCDBP, RAB35, RACGAP1, RAG2, RAPGEF2, RAPGEF6, RASGRP1, RBSN, RCSD1, RNF34, RPE65, RUBCN, RUBCNL, RUFY4, SCARB2, SCIN, SDCBP, SDCBP2, SESTD1, SH3PXD2B, SMPD3, SNX11,
SNX13, SNX14, SNX18, SNX19, SNX20, SNX21, SNX22, SNX24, SNX27, SNX4, SPATA18, STOML2, SVIL, SYT1, SYT10, SYT11, SYT13, SYT15, SYT17, SYT4, SYT6, SYT7, SYT8, SYT9, TECPR1,
THBS1, THY1, TIMD4, TMEM173, TOM1, TPCN2, TPP1, TTPA, TULP1, TWF2, VDAC2, VEPH1, VIL1, VILL, VPS13B, VPS36, WASHC2C, WDFY1, WDFY3, WDR45B, WIPI2, ZFYVE1, ZFYVE16, ZFYVE19, ZFYVE26,
ZFYVE28A, ZFYVE9

GO term: phospholipid binding
Binding to a phospholipid, a class of lipids containing phosphoric acid as a mono- or diester.
Identifier: GO:0005543
Parent terms: is a lipid binding
Child terms with annotated genes: phosphatidylserine binding (30); calcium-dependent phospholipid binding (55); 1-phosphatidylinositol binding (10); phosphatidylethanolamine binding (6); phosphatidylcholine binding (22); GPI anchor binding (3); lysophosphatidic acid binding (6); phosphatidic acid binding (17); phosphatidylglycerol binding (8); phosphatidylinositol phosphate binding (128); ceramide 1-phosphate binding (2)
